Gene list: Increased Circulating Total Protein Level (MP:0005568)
Species: Mus musculus
Database: Enrichr library KOMP2 Mouse Phenotypes 2022
Set type: genes associated with a phenotype
Resource: https://www.mousephenotype.org/

Genes (85):
Abcd3 Acp6 Acvr1 Aim2 Ajap1 Aqp1 Aqp3 Arhgef2 Arhgef4 Arpc1b Ascl5 Atg7 Avp Bcl2l15 Bscl2 C1qc Cpb1 Casq1 Cav2 Ccdc18 Cd276 Cdh4 Cldnd2 Cog6 Cplx4
Cxcr2 Dcaf7 Dcun1d5 Ddx6 Dmd Dnajc30 Dpm2 Duox2 Duoxa2 Eftud2 Eif3k Entr1 Fam163a Fam221a Fam53a Fgf2 Fgf20 Fndc7 Gemin4 Gse1 Gys2 Hbs1l Ift43 Irf8 Itch
Itsn1 Kcnh6 Kctd1 Kif5c Lepr Lratd2 Lrba Ltk Mcidas Nrxn2 Nsmce1 Pax4 Pcnx2 Plin2 Plxnc1 Prss21 Pstpip1 Rab5c Rhag Rnf4 Romo1 Rtl5 Scamp2 Sirt4 Sla2
Slc47a1 Stk32a Tm9sf4 Tmem60 Tmprss2 Tnfrsf1b Usp53 Vgf Vps37b Zc3h8
